GO term: laminin-423 trimer
Species: Homo sapiens
Database: Gene Ontology annotations
Description: A laminin complex composed of alpha4, beta2 and gamma3 polypeptide chains.
Identifier: GO:1990338
Synonyms: laminin-14 complex; laminin-423
Parent terms: is a laminin trimer
Aspect: cellular component
Evidence codes: IEA electronic annotation; TAS traceable author statement

Genes annotated directly (3):
- LAMA4 (laminin subunit alpha 4): part of, TAS PMID:21421915; IEA
- LAMB2 (laminin subunit beta 2): part of, TAS PMID:21421915; IEA
- LAMC3 (laminin subunit gamma 3): part of, TAS PMID:21421915; IEA
